hereditary spherocytosis type 4
Rattus norvegicus, Alliance of Genome Resources disease annotations

A hereditary spherocytosis that has material basis in an autosomal dominant mutation of the SLC4A1 gene on chromosome 17q21.31.

Identifier: DOID:0110919
Synonyms: hereditary spherocytosis 4; HS4; SPH4; spherocytosis type 4
Parent terms: is a autosomal dominant disease; is a hereditary spherocytosis
Evidence codes: IEA electronic annotation

Associated genes (1):
- Slc4a1 (solute carrier family 4 member 1 (Diego blood group)): implicated via orthology, IEA based on SLC4A1 (Hsa), Slc4a1 (Mmu)
